# HOXA11 (homeobox A11)

Organism: Homo sapiens
Source: ChEA3 tissue library, retina
Content: genes co-expressed with the factor in samples of this tissue

Co-expressed genes (300):
MAGEB2, C11orf86, CT83, ALPI, PAGE1, ALPP, HOXA13, PRSS21, ALPG, HOXC11, MISP, AKAP8P1, CTC-295J13.3, S100P, RPS24P17, PCSK9, RP11-599B13.9, MAGEA3, CPS1, PSCA, RAP2CP1, RP11-470B22.1, HOXA10-HOXA9, SPINK6, FOXN1,
MRPS35P3, BST2, TLX3, SLC12A3, ART1, OSBPL5, RP3-406C18.1, POU2AF2, HOXA10, MAGEB6, MAGEA6, RP11-736N17.9, RP11-471M2.4, KCNK15, RP11-748H22.1, DUSP9, AC092570.1, PNKDP1, MAGEA9, GDA, HOXC13, IGHV1OR15-4, RP11-361C13.1, CCN5, EIF1P4,
AC087762.1, RP11-762N20.1, PTGES, H2AC19, TPT1P12, AC006130.4, ABCC2, HOXC10, SLC25A24P1, RP11-313M3.1, RRM1, NPY4R2, TNFSF9, PKP3, EPPK1, LY6K, RPL18P13, PTMAP4, PRR23A, MCRIP2P1, MSLNL, SSU72P6, MTND3P1, PRAC2, ZFHX3,
RP11-144G6.13, RP11-666O2.4, PZP, DNMT3L, H3C15, H3C14, GLP2R, CTD-2139B15.1, ASS1P1, CH17-38B12.4, CD24P2, RP11-775A1.2, MAGEB17, ENPP7, TESC, EPGN, TMEM238, LGALS9B, STUM, MYPN, EVPLL, RP1-142F18.2, AC016577.1, RP1-85D24.1, MFSD12,
H3C13, SAPCD2P3, RNY4P13, RP11-810P12.1, MSLN, CLDN7, AVPI1, S100A4, MYZAP, TEKTIP1, NPY4R, H4C9, IGFL1P1, RP11-460N20.3, PDE1A, NXPE2, RP1-169K13.3, SSU72L4, CFD, CTB-159G17.4, EN2, ECEL1P1, FZD10, RP1-4G17.5, C19orf33,
SLC7A5P2, RNF182, SNRPCP5, SNX18P2, ATP5MC1P6, RHOG, CD70, HMGN1P16, RHOV, AC009133.22, IMPA2, PASD1, ECEL1P3, TFRC, HOXA6, RP11-589M2.1, CH507-9B2.2, DNPH1, SLC43A3, CTD-3222D19.2, H3C10, NKX2-3, OXCT1, H2AC12, SOX17,
GJB3, FGL1, H3C4, HPDL, AL022344.2, HOXC5, OR51R1P, ANXA8, RP11-448K10.1, CBY3, H2AJ, TMPRSS3, CALHM3, CTD-2138O14.1, RP13-766D20.1, CAPG, ZBTB45P2, PITX1, H1-1, AGFG2, HMX3, VTI1BP4, SPINK13, MAGEA12, RPS2P25,
PRTN3, RP11-864G5.8, CDYL2, SACK1A, GCHFR, LENG9, RP11-354B3.1, H4C14, OAS1, SSTR1, GKN2, GAL, CDA, RP11-718M20.5, H4C11, ZNF831, RP11-350O14.18, RP11-712L6.8, H3P26, RNF223, H3C9P, SRMS, SERPINB5, PRR25, PGAP2,
SEC14L4, FOXL2, CARD10, HNRNPA1P33, MYC, GPATCH4, RP3-363L9.1, SLC27A2, NDUFC2, ANXA2R, MCAT, PRPS2, RP11-864G5.7, NDRG1, RP11-145E5.5, RP11-573D15.1, PDCD6, BRINP3, ALOX12B, CTC-429P9.4, SIK1, STAT5A, AL022578.1, H2BC15, MRM3,
RP11-259G18.1, PRDM15, H2BC12, EBP, BIK, HRCT1, EIF2S3, TINCR, RP1-27C22.1, PDHA1, KAZALD1, FEN1, H2BC7, SVEP1, H3C8, PMM2P1, CTD-2015B23.2, FRAT2, LRFN4, RNF225, BRIX1, PLAAT2, AC007326.1, BAG1, ZG16B,
SAMD9, LAMC3, RP11-1223D19.6, OOSP1P1, CU104787.1, RP11-507F16.1, RPS4XP12, AP000358.5, AC007136.1, H4C16, FOXD3, TCFL5, RP11-263F14.3, MRPL36, MCM2, OTULINL, H2AC13, ALPK2, NUP98, HMG20B, NME1P1, CITED4, PON2, H2AC7, MBNL3,
HOXB6, H2AC21, H4C1, TBX1, CHAF1A, SCCPDH, H2BC17, TMEM106C, OR2S2, HTATIP2, ANKRD60, GEMIN4, MACROD1, H2AC15, GATA2, WBP1LP12, PROC, CTC-479C5.11, AVPR2, ASS1, DDIT4, RP11-495P10.9, STS, RP11-603B24.6, RP11-155N3.4
